# Longest period of unenthusiasm/disinterest 5375 raw

Organism: Homo sapiens
Source: Enrichr library UK Biobank GWAS v1
Set type: genes mapped to variants associated with a trait
Resource: https://www.ukbiobank.ac.uk/tag/gwas/

Genes (1165):
EFNA5, TOM1L1, FAM47B, YY1AP1, SIGLEC12, COL15A1, CDK5RAP2, ATP6V1C1, HS3ST1, FRMPD1, MSN, MTRR, DAB1, CCDC91, CSMD1, C9orf152, ANKRD36C, DMRT2, SLITRK2, CD274, GALNT10, FSIP2, CITED2, STK39, MARVELD1,
TBC1D32, AGRN, NEDD1, SPRR2G, HCN4, ANKRD30A, NRXN3, TAFA2, ABCA13, ESR1, SNRPB2, CCDC34, SHISA9, WSCD1, PIEZO2, SLC8A3, CNTN5, XPO4, ACAN, MADCAM1, GYPC, TYRP1, SH3PXD2A, MEMO1, KLHL38,
FBXW7, MYPOP, KRTAP8-1, BAK1, C16orf95, ARIH1, DPP10, NEDD9, CDH9, SAT1, SLC1A4, SEMA6A, ZNF804A, ANXA1, CFAP77, EYA2, NCKAP5, MAP4, CCND2, NDUFA5, AUTS2, RNASEH2B, CNTN4, PRRC2B, TIPE3,
TUSC1, ZDHHC19, KCNMB2, TMEM62, MAT2B, LHX9, FGL1, PBX1, CHRNA7, REEP3, LAMTOR3, HECW1, MCF2L2, NCKAP5L, PABPC4L, RHBDD3, PCP4L1, AMTN, FADS3, CPB1, CDC25A, SUPT5H, HSD17B12, ELMO1, SERINC5,
NINJ2, SLC10A5, RALYL, PKP2, DOK5, FREM3, PDCD11, NYNRIN, MID1IP1, AUH, LRATD2, SEPHS2, HNRNPA1L2, KLHL8, PPP2R2A, GATA5, BBS5, PLGRKT, REEP5, SH3GL1, ATF7IP, NGF, XKR4, TRPM3, ENOX2,
LDB2, PITPNB, PRKG1, REV3L, GARIN6, HSPA4, RELA, KCNU1, LTA4H, SAMD12, DACT2, MPHOSPH10, TDRP, NRXN1, PCDH18, ANGPT2, CADPS2, ROBO3, FBXL16, STMN4, TOPAZ1, TRARG1, SLK, ID4, CARMIL1,
FMN1, ATP6V1G1, MAGEB18, C10orf90, EIF4ENIF1, CERT1, TFF2, SCN8A, TRABD2B, MBD5, ZNF436, RAB6C, TMEM161B, TMEM270, HNRNPLL, FBXO34, MEIS1, CHFR, LYPD6, NIBAN3, ATP6V1F, MAN2A1, SBSPON, CDKN3, SESTD1,
PTPRZ1, TMEM182, ANKRD7, AMIGO2, SP100, SLC35D4, NTN5, VPS13C, KPNA4, TUT7, TBX3, DAB2IP, SCN10A, SRPRB, ARPP21, BPNT2, SGO1, BMPR2, PLCB4, TXNL1, ARAP2, ARHGAP35, FOXK1, GRHL1, MAGI1,
DOCK11, ZNHIT6, FUS, MSR1, JAZF1, GPR158, CLRN3, RARA, OR7C2, CCDC178, NXPH1, RBMX, DACH1, PDP1, CCDC126, FAM135B, SPRY2, LRCH2, PGR, DHX57, HTR2A, OLFM4, PLEKHA8, PDE4B, CNTNAP2,
CRADD, TANC2, TCERG1L, TRIM33, LRCH3, GSTA5, SLC38A4, SPINK14, BARHL2, ERBB4, IGFBP3, GLUD2, MCM9, PTH2R, SLC39A11, SH3GL2, PIGN, OR9A2, AKNA, MATN1, OLFM1, PCNX3, USP24, COX7C, RSU1,
WWC2, PRKCH, ADGRB3, NXF2B, ZNF169, ERCC4, VPREB1, SEC62, RAP1GAP2, PCDH19, PPP1R35, DMD, NTMT1, SATB1, CSMD3, TRDN, BDP1, PPP2R2B, BBS9, CCSER1, AADACL2, SPNS3, KIF16B, PPIL6, SLC16A7,
OTUD7A, PLPP3, DDIT4, ZFX, FAT3, EEA1, ATP13A4, PTK7, GTF2IRD1, RPS29, OSR1, BCO2, TFCP2L1, IRX1, SHISA6, NEUROD6, WDR81, RGS18, LSM6, TMED3, NFIB, MCTP2, UVSSA, ANKRD44, SVIL,
PITX2, NUCB2, SLCO1A2, ZNF98, RUNX1, SLCO3A1, DIAPH3, KRTAP11-1, PRDX4, CCNG1, TTBK2, MDGA2, IGF1, PRDM6, IMMP2L, LRIG1, POLR2B, CHM, ECPAS, DOCK9, CACNA2D3, ALK, DEFB131A, NUP35, KCTD20,
GMCL1, TMEM132B, NSMCE2, APOOL, SOX6, TMOD3, FAM170A, CTNND2, ZMYM2, SNX13, MRPL15, NTPCR, FMR1, PCED1B, VLDLR, CDH18, ATP6AP1L, RNF222, SEZ6L, CEP19, DMAP1, TNS3, PRR34, AMPH, HHIP,
ARL4C, ARHGAP20, WWOX, GLOD4, FAT1, ITGA11, TENM1, GLP1R, LINC00692, TMPRSS11F, GNAI1, PCDHGA11, FZD10, OR10R2, PMFBP1, BTBD9, LINC01387, PIK3C2G, ELAPOR1, MRPL48, RND3, ZWINT, LINC01546, CIB2, SULT4A1,
TRIML2, RTL9, CDH2, PCCA, XIRP2, CDA, DNAH17-AS1, APLF, OBI1, CDCP1, ARHGAP12, APBB2, LPP, KIAA1217, BTK, DHX35, MCCC1, STK24, C4orf33, PDE4D, NDFIP1, USP21, DPP6, SH3KBP1, C2CD2,
CYLC1, SPRED2, TTC9, TMEM132D, GIMAP1, SLC14A1, RASSF8, ZNF449, SPAG16, ASIP, MAP3K8, XIAP, SCAP, TMTC2, DNA2, NAALADL2, MTA3, HPGD, GPC3, ZMIZ1, NLGN4X, SMCO4, RAB22A, CSF3R, ACO1,
ANKIB1, CFAP70, RCAN2, ANGPTL5, SMC5, CENPM, OGFRL1, RBMS1, IZUMO3, CNOT4, GPC5, LINGO2, PTPRG, TMEM65, EPHB3, HBG2, AR, HSCB, THOC2, VAPA, CTSO, CATSPERE, EFNB2, CTNNA2, MED10,
ADRA1B, ST6GALNAC3, RAB4A, EPHB1, MBD2, FOXP2, SYNPR, ACVR2A, MLIP, FAM178B, RGS12, TFDP3, SVOPL, P2RY10, TIMP3, STOX1, THSD7B, DTWD2, SIX2, PDE11A, SPMIP7, NTM, CNTNAP5, PITRM1, TCTN1,
SYT4, SGCD, SNX7, CACNA2D1, F13A1, MIR646HG, PPARA, CADM1, KCNH7, NBEA, TRPC6, SMAD4, RPP40, COQ2, CDON, GLI3, ZPBP, CBL, OPCML, TMEM114, CXXC4, ITGA8, CHRM5, SPATA8, MOSPD2,
CEP83, CDH11, LINC02877, FOXC1, ZFP37, TBC1D16, KIF4B, VEGFC, CLPX, MAP4K5, BTLA, LHFPL3, ASB1, TCIM, ZMAT4, CBFA2T3, DUSP4, HS6ST1, TAF2, INSIG1, ATP2B4, MAOA, CEP250, CCDC85A, RERE,
VSTM1, NDRG4, TSHZ2, KIF13B, TPM1, ADPGK, CEACAM21, PRDM9, STRBP, SUCLA2, DIS3L2, RBM6, ZNF862, FHOD3, RAB28, SP8, ARIH2, CNKSR2, TRIM67, GTF2A1L, PTPRC, FGF13, PBDC1, ADAMDEC1, GOT1,
SLAMF1, MGAT4C, MDM4, CDK20, CCDC81, SCML4, FBN2, YIPF6, OR51E1, STAG1, GRIA1, LRRTM4, RFX3, PGRMC2, ANKH, GYPA, NUDCD1, RRP15, NPAS3, DNER, MID1, ZFHX3, GLRX3, SP4, LINC02694,
QKI, EPB41L3, CTNNA1, DENND6B, KLF12, CELF2, SPEF2, UNC5CL, AHR, SLC6A6, PLS3, MYLK3, MED27, TMEM260, FAM215A, ZNF507, ACE2, GALNTL6, FZD8, NUDT12, RNASE9, DTX3, TBC1D4, GPI, MBOAT1,
CCDC39, STMN2, POU3F4, NDST4, ELMOD3, MAML3, VPS8, EPHA7, MAFB, HFM1, PCDHB2, ZNF385D, MAGI2, CRHR2, ZBTB20, SLITRK1, CHSY3, DNAJC15, ME3, JCAD, FGF14, TEX47, VPS50, ZFYVE9, EXOC1,
PTPRT, GDF6, MEI4, DIP2C, BPIFB6, POU3F3, GRM7, ALDH1B1, HM13, SMOX, CD44, TDRD7, EXD3, TENM2, EREG, BLK, TRPC4AP, KCNMB4, PTGS1, SCMH1, TUBA1B, MACROD2, SLC25A21-AS1, TAF10, SNED1,
CRPPA, SEL1L, PRKD1, DNAH11, G3BP1, ELAVL1, FRMD5, DLG2, IL34, MAP3K5, IRAG1, FRMPD4, DSEL, MTDH, STIM2, TET2, IRAK1, PBX3, API5, ANK3, PDS5A, DDX47, EVA1A, THADA, RARB,
SPRY1, TCEAL7, FOXJ2, GABRG3, CST7, OGDH, LINC02903, ADCY8, MALRD1, CHD6, XXYLT1, RHBDD1, PSD3, NDFIP2, CAMTA1, BTBD3, ADAMTS19, LINC02912, SPAST, LRRC4C, OSBPL1A, ABCD1, VASH1, TESC, CDH12,
DDX4, CAPN13, ANTXR2, VRK2, RIOK3, AK5, IPMK, AMY1C, CHD9, KCNA4, PIBF1, ABTB2, GNG7, IRX4, PROM2, ZDHHC17, DACT1, GRIK4, PHF20, NAB2, MACF1, RAPGEF4, SLC44A1, IRS1, SEPTIN9,
IGF2BP2, H1-6, ADGRL2, ZNF573, KRTAP9-4, RAD51B, OFCC1, NDUFV2, COL8A1, DRD1, NCAPD3, DACH2, TBL1X, HMHB1, PCSK5, LIMD1, QSER1, ST8SIA6, JRKL, PLXNA4, IRS2, KCNH5, NOX1, NFASC, UBE2E2,
ITGB1BP1, CNTFR, ROBO2, CTDP1, ZNF3, SPANXB1, RNF182, FRMD7, BRD4, ZNF804B, MNS1, DGKH, GMDS, GALNT1, TTC6, RORA, ERC1, C1orf94, REXO1L10P, CDC5L, RNF38, MED9, AGXT2, SLC25A26, MLPH,
OCSTAMP, CRLF3, CLDN17, MRAP2, KCNV1, SDK1, MFAP1, NCAPH, DMRTC1, SEMA3E, KLF5, SRGAP1, CLEC18A, PCSK2, PTPRS, KLF7, EPS8L3, TRHDE, FRMD4B, UBE2D2, TMEM106B, CLINT1, CCDC18, SYT13, LIMCH1,
CENPC, SLC9A9, PTPRD, C12orf75, MARCHF1, CDH8, PRF1, HTR1E, FGFRL1, SYCP2, TLE4, TEX13A, ST18, ZFHX4, CTNNA3, TMEM135, DSG2, ZC3H12A, POU6F2, ATP2B2, NEK6, NCAM2, GJB6, ADIG, TRIB2,
TATDN1, GCFC2, MDFIC, FBXO11, MOB1B, KCTD12, WWC1, CYSLTR1, AFF2, RDH11, RCSD1, TLE1, CCDC12, IVNS1ABP, NKX6-1, DCAF8L2, RPL39, ROBO1, NMBR, PRLHR, AKT3, AJAP1, NXF1, NDUFV3, PIRT,
CMC2, RBM19, DCAF16, MTRNR2L12, STPG2, CSTA, GRM5, TENT5B, TENM4, CRIM1, PDLIM5, WDR1, EFHD1, KCNK2, LINC01118, JARID2, LRP5, CEMIP, ERI1, ZNF786, ARL4A, RPS6KA3, MAGEB5, PRDX3, SH3TC2,
BCAS3, APH1B, PSMD11, BCAT1, BMAL1, THEMIS, ZNF608, KIF2B, COMMD1, CREB5, CCDC71L, GRID1, HMGN1, RSPO1, PARM1, OTOL1, POLD1, BCOR, DOCK5, WDR72, KLHL27, P4HA2, PRELID3B, ABCG2, FAM20C,
NBEAL1, PTPRF, MYEOV, GHSR, SYT1, TNFSF4, PJA1, BCHE, E2F6, ZNF248, CD99L2, ASTN1, SORCS3, EIF2AK3, ALCAM, LINC03122, MIS18BP1, SLITRK6, MEIS2, ZFP2, HRH4, PFDN1, PAK5, LRFN5, CA3,
ARHGAP23, NCOA2, CRB2, NAMPTP1, RBM47, CCT4, THBS2, TTC13, RTKN2, CEP192, ATP2B1, MITF, GTPBP8, TBC1D5, ERC2, ARHGEF10L, TEX26, PTCH2, SIM1, DPPA4, BASP1, OMA1, CCDC144NL, LYZL4, KLHL1,
SMARCD3, PARP6, SUCLG1, CNTLN, LARGE1, SI, ABLIM2, SS18, SLC8B1, NPPC, FSTL4, PARD3B, FAT4, TFDP2, ST7, FMN2, GPR75-ASB3, TYW1, ADAMTS5, MYCL, PHACTR1, ST14, BCL2L11, CAND1, MYO1B,
SEMA4B, CYP26B1, AGR3, SUFU, TMEM232, EYS, CYLC2, KCTD8, FBXO47, WDR27, THAP12, CYP7B1, OPRM1, SCFD2, RBMS3, MEGF9, TMEFF2, HNMT, DPYD, COX10, PPP6R2, RIOX2, RIMBP2, AK8, CFAP161,
DNMT3A, CFAP263, ZDHHC20, GBE1, PATJ, NECTIN2, LDAF1, ZFYVE28, NRG1, TMEM132C, UNC79, CBFA2T2, SEMA3A, CACNA1S, TANGO6, BMP4, GPATCH2L, DSE, MXRA5, GRXCR1, HAMP, SERPINA3, MYBPC1, RBL1, SUGCT,
DDX20, DUSP8, STK32B, APBA1, DDX53, PEAK1, PI15, CCR9, EPHA6, NALF2, RCOR1, SLC24A2, CT83, BOD1L1, SPANXN1, IGFBP7, DOCK3, NRG3, CNTNAP4, PKHD1, SNRPN, NDST3, PTPRK, IL20RA, ADGRL3,
PRKN, FLYWCH1, TARS1, ABCB4, VMA21, EEIG2, PRKAR1B, SGCZ, VRK1, SMIM12, PGCKA1, NOL4L, CRTC3, NSMAF, GOLGA8A, HMGN3, NCAM1, RTN4RL1, YWHAZ, PXDNL, PIK3C3, NR1H2, SLIT3, DMRTA1, SP9,
NMNAT2, ERGIC1, CBLN2, ETS1, HHIPL2, HAAO, CSGALNACT1, DNAJC19, NABP1, FNIP2, DNAI2, PNLIPRP1, ESRRG, SEMA6D, PIWIL4, C2CD4B, MED13L, CAMK1D, DNAJB6, C3orf38, ATP23, RGS21, GJA1, INHBA, RIT2,
FGF1, ANO10, IL1RAPL1, FBXL13, MGAT5, ISX, SOX14, NPR3, KCNQ5, OR52E4, FZD3, GNPDA1, CADM2, SEC14L3, PCGF3, PUM3, METTL15, PRR5L, MYO9A, LRP1B, SEMA3D, RAD23B, KLHL29, DUSP10, UGT1A9,
VPS53, SWAP70, PPP2R5A, TTC28, UBE2NL, SMAD3, HS6ST3, HS3ST4, THSD4, RBFOX3, MCPH1, LPCAT2, ST8SIA2, GADL1, ZNF45, RBFOX1, FAM3C, FAM76B, PHEX, BCL11A, FOXP1, STOX2, RGS4, PCDH7, RPS6KC1,
DLGAP2, MINAR1, POU5F2, PLAGL2, LRRC3B, SLC28A3, PODXL2, ZNF708, SLC35F3, FAM204A, PDZD2, ST8SIA4, TBX18, CDH13, MLST8
